# hsa-miR-101-2-5p

Organism: Homo sapiens
Source: DIANA-TarBase v9

Targets supported by HITS-CLIP (3):
- NPEPPS (aminopeptidase puromycin sensitive)
- SART3 (spliceosome associated factor 3, U4/U6 recycling protein)
- SEC24C (SEC24 homolog C, COPII component)

Targets supported by qCLASH (1):
ANKS1A
